Relations of Homo sapiens TLX2 in curated interaction databases, through Pathway Commons

TLX2 interacts with ARID1A (IntAct/BioGRID) [PMID 35140242]; ARID1B (IntAct/BioGRID) [PMID 35140242]; ARID3A (IntAct/BioGRID) [PMID 35140242]; ATAD3A (IntAct/BioGRID) [PMID 35140242]; ATXN1L (IntAct/BioGRID) [PMID 35140242]; BCL7A (IntAct/BioGRID) [PMID 35140242]; BCL9 (IntAct/BioGRID) [PMID 35140242]; BCOR (IntAct/BioGRID) [PMID 35140242]; C7orf50 (IntAct/BioGRID) [PMID 35140242]; CCAR2 (IntAct/BioGRID) [PMID 35140242]; CCDC86 (IntAct/BioGRID) [PMID 35140242]; CHD6 (IntAct/BioGRID) [PMID 35140242]; CHD7 (IntAct/BioGRID) [PMID 35140242]; CIC (IntAct/BioGRID) [PMID 35140242]; CSNK2A2 (IntAct/BioGRID) [PMID 35140242]; CUX1 (IntAct/BioGRID) [PMID 35140242]; DAP3 (IntAct/BioGRID) [PMID 35140242]; DBN1 (IntAct/BioGRID) [PMID 35140242]; DCAF7 (IntAct/BioGRID) [PMID 35140242]; DDX18 (IntAct/BioGRID) [PMID 35140242]; DDX24 (IntAct/BioGRID) [PMID 35140242]; DDX27 (IntAct/BioGRID) [PMID 35140242]; DDX50 (IntAct/BioGRID) [PMID 35140242]; DDX54 (IntAct/BioGRID) [PMID 35140242]; DDX56 (IntAct/BioGRID) [PMID 35140242].
TLX2 interacts with DHX30 (IntAct/BioGRID) [PMID 35140242]; DHX37 (IntAct/BioGRID) [PMID 35140242]; DNTTIP1 (IntAct/BioGRID) [PMID 35140242]; DPF1 (IntAct/BioGRID) [PMID 35140242]; DPF2 (IntAct/BioGRID) [PMID 35140242]; EHMT1 (IntAct/BioGRID) [PMID 35140242]; EHMT2 (IntAct/BioGRID) [PMID 35140242]; EMD (IntAct/BioGRID) [PMID 35140242]; FBRS (IntAct/BioGRID) [PMID 35140242]; FBRSL1 (IntAct/BioGRID) [PMID 35140242]; FOXP4 (IntAct/BioGRID) [PMID 35140242]; G3BP1 (IntAct/BioGRID) [PMID 35140242]; GNL3 (IntAct/BioGRID) [PMID 35140242]; GSE1 (IntAct/BioGRID) [PMID 35140242]; GTF2A1L (IntAct/BioGRID) [PMID 20211142]; GTF3C1 (IntAct/BioGRID) [PMID 35140242]; HAL (IntAct/BioGRID) [PMID 35140242]; HMG20A (IntAct/BioGRID) [PMID 35140242]; HMG20B (IntAct/BioGRID) [PMID 35140242]; HNF1B (BioGRID) [PMID 35140242]; IGF2BP1 (IntAct/BioGRID) [PMID 35140242]; IGF2BP3 (IntAct/BioGRID) [PMID 35140242]; ILF2 (IntAct/BioGRID) [PMID 35140242]; IRF6 (IntAct/BioGRID) [PMID 20211142]; IRF9 (IntAct/BioGRID) [PMID 20211142].
TLX2 interacts with KDM2B (IntAct/BioGRID) [PMID 35140242]; KMT2C (IntAct/BioGRID) [PMID 35140242]; KMT2D (IntAct/BioGRID) [PMID 35140242]; KRI1 (IntAct/BioGRID) [PMID 35140242]; KRR1 (IntAct/BioGRID) [PMID 35140242]; KRTAP6-2 (IntAct/BioGRID) [PMID 32296183]; LBR (IntAct/BioGRID) [PMID 35140242]; LDB1 (IntAct/BioGRID) [PMID 35140242]; LSM14A (IntAct/BioGRID) [PMID 35140242]; MCM4 (IntAct/BioGRID) [PMID 20211142]; MEIS1 (IntAct/BioGRID) [PMID 20211142]; MIDEAS (IntAct/BioGRID) [PMID 35140242]; MNX1 (IntAct/BioGRID) [PMID 35140242]; MOV10 (IntAct/BioGRID) [PMID 35140242]; MRPS10 (IntAct/BioGRID) [PMID 35140242]; MRPS12 (IntAct/BioGRID) [PMID 35140242]; MRPS16 (IntAct/BioGRID) [PMID 35140242]; MRPS18B (IntAct/BioGRID) [PMID 35140242]; MRPS22 (IntAct/BioGRID) [PMID 35140242]; MRPS23 (IntAct/BioGRID) [PMID 35140242]; MRPS26 (IntAct/BioGRID) [PMID 35140242]; MRPS27 (IntAct/BioGRID) [PMID 35140242]; MRPS28 (IntAct/BioGRID) [PMID 35140242]; MRPS31 (IntAct/BioGRID) [PMID 35140242]; MRPS34 (IntAct/BioGRID) [PMID 35140242].
TLX2 interacts with MRPS35 (IntAct/BioGRID) [PMID 35140242]; MRPS5 (IntAct/BioGRID) [PMID 35140242]; MRPS7 (IntAct/BioGRID) [PMID 35140242]; MRPS9 (IntAct/BioGRID) [PMID 35140242]; MRTO4 (IntAct/BioGRID) [PMID 35140242]; MYCN (BioGRID) [PMID 35013218]; NCOR1 (IntAct/BioGRID) [PMID 35140242]; NCOR2 (IntAct/BioGRID) [PMID 35140242]; NFIA (IntAct/BioGRID) [PMID 35140242]; NFIB (IntAct/BioGRID) [PMID 35140242]; NFIC (IntAct/BioGRID) [PMID 35140242]; NFIX (BioGRID) [PMID 35140242]; NIPBL (IntAct/BioGRID) [PMID 35140242]; NOP2 (IntAct/BioGRID) [PMID 35140242]; NOP53 (IntAct/BioGRID) [PMID 35140242]; NR2C1 (IntAct/BioGRID) [PMID 35140242]; PABPN1 (IntAct/BioGRID) [PMID 35140242]; PAXIP1 (IntAct/BioGRID) [PMID 35140242]; PBRM1 (IntAct/BioGRID) [PMID 35140242]; PCGF5 (IntAct/BioGRID) [PMID 35140242]; PDCD11 (IntAct/BioGRID) [PMID 35140242]; PIAS1 (IntAct/BioGRID) [PMID 35140242]; POLDIP2 (IntAct/BioGRID) [PMID 35140242]; POLDIP3 (IntAct/BioGRID) [PMID 35140242]; POU2F1 (IntAct/BioGRID) [PMID 20211142].
TLX2 interacts with POU6F2 (IntAct/BioGRID) [PMID 32296183]; PPAN (IntAct/BioGRID) [PMID 35140242]; PRR12 (IntAct/BioGRID) [PMID 35140242]; PSMA3 (IntAct/BioGRID) [PMID 35140242]; PSMA4 (IntAct/BioGRID) [PMID 35140242]; PSMA5 (IntAct/BioGRID) [PMID 35140242]; PSMA7 (IntAct/BioGRID) [PMID 35140242]; PSME3 (IntAct/BioGRID) [PMID 35140242]; PTCD3 (IntAct/BioGRID) [PMID 35140242]; PUM3 (IntAct/BioGRID) [PMID 35140242]; PWP1 (IntAct/BioGRID) [PMID 35140242]; PYGO2 (IntAct/BioGRID) [PMID 35140242]; RBM28 (IntAct/BioGRID) [PMID 35140242]; RBM34 (IntAct/BioGRID) [PMID 35140242]; RPL39 (BioGRID) [PMID 35140242]; RRP12 (IntAct/BioGRID) [PMID 35140242]; RRP15 (IntAct/BioGRID) [PMID 35140242]; RRP1B (IntAct/BioGRID) [PMID 35140242]; SATB1 (IntAct/BioGRID) [PMID 35140242]; SATB2 (IntAct/BioGRID) [PMID 35140242]; SKI (IntAct/BioGRID) [PMID 35140242]; SRP72 (IntAct/BioGRID) [PMID 35140242]; SSBP1 (IntAct/BioGRID) [PMID 35140242]; STRAP (IntAct/BioGRID) [PMID 35140242]; SURF6 (IntAct/BioGRID) [PMID 35140242].
TLX2 interacts with TBL1X (IntAct/BioGRID) [PMID 35140242]; TCF20 (IntAct/BioGRID) [PMID 35140242]; TLE1 (IntAct/BioGRID) [PMID 20211142, 35140242]; TLE3 (IntAct/BioGRID) [PMID 35140242]; TLE4 (IntAct/BioGRID) [PMID 35140242]; TLE5 (IntAct/BioGRID) [PMID 35140242]; WIZ (IntAct/BioGRID) [PMID 35140242]; XRN2 (IntAct/BioGRID) [PMID 35140242]; YWHAH (BioGRID/HPRD) [PMID 9738002]; ZFHX3 (IntAct/BioGRID) [PMID 35140242]; ZNF281 (IntAct/BioGRID) [PMID 35140242]; ZNF502 (IntAct/BioGRID) [PMID 20211142]; ZNF512 (IntAct/BioGRID) [PMID 35140242]; ZNF609 (IntAct/BioGRID) [PMID 35140242]; ZNF644 (IntAct/BioGRID) [PMID 35140242].